(1->3)-beta-D-glucan binding
Drosophila melanogaster, Gene Ontology annotations

Binding to a (1->3)-beta-D-glucan.

Identifier: GO:0001872
Synonyms: 1,3-beta-D-glucan binding
Parent terms: is a polysaccharide binding
Aspect: molecular function
Evidence codes: IDA direct assay

Genes annotated directly (3):
- GNBP1 (Gram-negative bacteria binding protein 1): enables, IDA PMID:10827089; IDA PMID:16385003
- GNBP2 (Gram-negative bacteria binding protein 2): enables, IDA PMID:16385003
- GNBP3 (Gram-negative bacteria binding protein 3): enables, IDA PMID:16385003; IDA PMID:19692333
